Organism: Caenorhabditis elegans
Source: WormEnrichr library GO Biological Process 2018
Set type: genes annotated to a Gene Ontology biological process

Genes (28):
lin-35 mom-4 dsh-2 efl-1 gex-3 mom-5 wsp-1 toca-2 let-418 lin-37 mom-2 lin-53 apr-1 wve-1 lin-36 let-413 src-1 mig-14 umps-1 sup-37 ubc-18 mom-1 toca-1 mes-1 hda-1
mig-5 let-653 pha-1

Gene list: embryonic digestive tract morphogenesis (GO:0048557)
